# endoplasmic reticulum tubular network membrane organization

Organism: Drosophila melanogaster
Source: Gene Ontology annotations
Aspect: biological process
Evidence codes: IBA biological aspect of ancestor; IMP mutant phenotype

A process that is carried out at the cellular level which results in the assembly, arrangement of constituent parts, or disassembly of the endoplasmic reticulum (ER) tubular network membrane.

Genes annotated directly (3):
- Rtnl1 (Reticulon-like1): involved in, IMP PMID:27170313; IMP PMID:31757972; IBA
- atl (atlastin): involved in, IMP PMID:25407413
- Arl6IP1 (ADP-ribosylation factor-like 6 interacting protein 1): involved in, IMP PMID:27170313; IMP PMID:35346366; IBA

Identifier: GO:1990809
Parent terms: is a endoplasmic reticulum tubular network organization; is a endoplasmic reticulum membrane organization
